Gene list: CREB1
Species: Homo sapiens
Database: Harmonizome dataset Pathway Commons Protein-Protein Interactions
Description: cAMP responsive element binding protein 1. This gene encodes a transcription factor that is a member of the leucine zipper family of DNA binding proteins. This protein binds as a homodimer to the cAMP-responsive element, an octameric palindrome. The protein is phosphorylated by several protein kinases, and induces transcription of genes in response to hormonal stimulation of the cAMP pathway. Alternate splicing of this gene results in two transcript variants encoding different isoforms. [provided by RefSeq, Jul 2008] (NCBI Entrez Gene Database, 1385)
Link: http://www.ncbi.nlm.nih.gov/gene/1385
Set type: interacting protein
Association: protein-protein associations from low-throughput or high-throughput protein-protein interaction data
Measurement: association by data aggregation

Genes (171):
AASDHPPT, ABL1, AKT1, AKT2, AKT3, ATF1, ATF6, ATF7, ATF7IP, ATG13, ATM, ATR, ATXN3, BRCA1, BRD10, CALM1, CAMK2A, CAMK2B, CAMK2D, CAMK2G, CAMK4, CARM1, CCDC6, CDC37, CEBPB,
CHD3, CHD8, CREBBP, CREM, CRTC1, CRTC2, CSNK1A1, CSNK1D, CSNK2A1, DACH1, DAXX, DEAF1, DNMT3B, DR1, DYRK1A, EDF1, EP300, ERG28, FHL2, FHL3, FHL5, FLNA, GDNF, GFRA1, GLDC,
GLI2, GLRX3, GRB2, GSK3A, GSK3B, GTF2A1, GTF2F2, H3C2, HBS1L, HDAC1, HDAC2, HDAC8, HIPK2, HIPK3, HNF1B, HNRNPA2B1, HPS6, ILK, IPO9, JUN, KAT5, KCNIP3, MAP3K8, MAPK1, MAPK11,
MAPK14, MAPK3, MAPKAPK2, MAX, MED15, MEIS1, MFAP1, MTA2, MTF2, MYB, MYC, MYOD1, NCOR1, NFIL3, NR3C1, NR4A2, NR5A2, NRF1, OBSL1, PASK, PBX1, PDX1, PIAS1, PLCG1, PLK1,
POGZ, POU2F1, PPP1CA, PPP2R2D, PPP5C, PRKAA1, PRKAA2, PRKAB1, PRKAB2, PRKACA, PRKACB, PRKACG, PRKAG1, PRKAG2, PRKCE, PRKD1, PRKG1, PYCR3, RAB1A, RB1CC1, RBBP4, RECQL5, RET, RFX3, RGS13,
RNF111, RPS6KA1, RPS6KA2, RPS6KA3, RPS6KA4, RPS6KA5, RPS6KA6, SGK1, SHC1, SIRT1, SLC1A2, SMARCA4, SMARCA5, SNW1, SOS1, SOX9, SRA1, SREBF1, SREBF2, SRF, SSBP3, SUMO1, SUZ12, TAF1, TAF4,
THRA, TOX4, TP53, TRIM22, TSSK4, UBC, UBE2I, ULK2, VIM, WDR26, WDR6, YAP1, YWHAE, YWHAH, YY1, ZHX1, ZMYM2, ZNF35, ZNF436, ZNF451, ZNF92
